Set: GOBP_GLYCOSAMINOGLYCAN_BIOSYNTHETIC_PROCESS
Species: Homo sapiens
Database: MSigDB 2026.2.Hs, GO biological process
Description: glycosaminoglycan biosynthetic process
Exact source: GO:0006024

Members (30):
HEXA, HAS1, AP2A1, EGF, HS3ST1, NFKB1, PDGFB, EXT1, B3GAT1, IL1B, B4GALT7, HAS2, HS3ST2, EXT2, GALNT5, GCNT2, XYLT1, UGDH, TGDS, B3GAT3, B3GALT6, HS3ST3B1, CLTC, TGFB1, ABCC5,
UXS1, HS3ST3A1, HAS3, PXYLP1, XYLT2
